vacuolar lumen
Bos taurus, Gene Ontology annotations

The volume enclosed within the vacuolar membrane.

Identifier: GO:0005775
Parent terms: is a intracellular organelle lumen; part of vacuole
Child terms with annotated genes: autophagosome lumen (1); azurophil granule lumen (1); lysosomal lumen (20); autolysosome lumen (1)
Aspect: cellular component
Evidence codes: IEA electronic annotation

Genes annotated directly (1):
- CLN5 (CLN5 intracellular trafficking protein): located in, IEA

Further genes annotated to more specific terms (23):
- ACP2 (acid phosphatase 2, lysosomal)
- DAPK2 (death associated protein kinase 2)
- EPDR1 (ependymin related 1)
- GAA (alpha glucosidase)
- GBA1 (glucosylceramidase beta 1)
- IDS (iduronate 2-sulfatase)
- IDUA (alpha-L-iduronidase)
- LGMN (legumain)
- MAN2B1 (mannosidase alpha class 2B member 1)
- NAGLU (N-acetyl-alpha-glucosaminidase)
- NEU1 (neuraminidase 1)
- NEU4 (neuraminidase 4)
- NPC2 (NPC intracellular cholesterol transporter 2)
- NSG1 (neuronal vesicle trafficking associated 1)
- NSG2 (neuronal vesicle trafficking associated 2)
- PDGFRB (platelet derived growth factor receptor beta)
- PLBD2 (phospholipase B domain containing 2)
- PLD3 (phospholipase D family member 3)
- PRTN3 (proteinase 3)
- RNASET2 (ribonuclease T2)
- SCARB2 (scavenger receptor class B member 2)
- SGSH (N-sulfoglucosamine sulfohydrolase)
- SNRNP70 (small nuclear ribonucleoprotein U1 subunit 70)
